# mucosal immune response

Organism: Gallus gallus
Source: Gene Ontology annotations
Aspect: biological process
Evidence codes: IEA electronic annotation

An immune response taking place in mucosal tissues, including those of the intestinal tract, nasal and upper respiratory tract, and genital tract.

Genes annotated directly (1):
- OTUD7B (OTU deubiquitinase 7B): involved in, IEA

Further genes annotated to more specific terms (15):
RAB17 A0A8V1A6N8 HIST1H2B5L TF H2BC35 H2B-I AvBD10 H2BC38 PIGR AvBD13 H2B-VII APOA4 ZBTB46 AvBD14 AvBD11

Identifier: GO:0002385
Parent terms: is a organ or tissue specific immune response
Child terms with annotated genes: innate immune response in mucosa (12); immunoglobulin transcytosis in epithelial cells mediated by polymeric immunoglobulin receptor (2); mucosal tolerance induction (1)
